Organism: Homo sapiens
Source: Enrichr library BioPlex 2017
Set type: proteins that physically interact with the named protein or belong to its complex
Resource: http://bioplex.hms.harvard.edu/

Genes (11):
- CNBP (CCHC-type zinc finger nucleic acid binding protein)
- DGCR8 (DGCR8 microprocessor complex subunit)
- HDAC1 (histone deacetylase 1)
- MBD3 (methyl-CpG binding domain protein 3)
- MECP2 (methyl-CpG binding protein 2)
- MTA2 (metastasis associated 1 family member 2)
- MTA3 (metastasis associated 1 family member 3)
- NPM1 (nucleophosmin 1)
- PRR11 (proline rich 11)
- RRP8 (ribosomal RNA processing 8)
- ZNF2 (zinc finger protein 2)

Gene set: ZNF800
